Apical and narrow cells, Epididymis
Homo sapiens, singleCellBase

Papers: An atlas of human proximal epididymis reveals cell-specific functions and distinct roles for CFTR
Tissue: Epididymis

Markers, PMID 32855272 (2):
Apoeb, Cd74A
